Mycobacterium tuberculosis CDC1551: curated Gene Ontology annotations (part 1 of 2)
Source: UniProt-GOA
Evidence codes: EXP inferred from experiment; HDA high-throughput direct assay; IDA direct assay; IEP expression pattern; IMP mutant phenotype; IPI physical interaction; ISS sequence or structural similarity; TAS traceable author statement

ATP-binding cassette (ABC) transporter complex (cellular component, GO:0043190)
- lpqY (Trehalose-binding lipoprotein LpqY): part of, ISS

ATP-binding cassette (ABC) transporter complex, transmembrane substrate-binding subunit-containing (cellular component, GO:0035796)
- sugC (Trehalose import ATP-binding protein SugC): part of, ISS

cell envelope (cellular component, GO:0030313)
- hip1 (Serine protease Hip1): located in, EXP PMID:17428787
- icc (cAMP/cGMP dual specificity phosphodiesterase MT0825): located in, ISS
- PE15 (PE family immunomodulator PE15): located in, ISS

cell outer membrane (cellular component, GO:0009279)
- PE_PGRS33 (PE-PGRS family protein PE_PGRS33): located in, ISS
- PE_PGRS3 (PE-PGRS family protein PE_PGRS3): located in, ISS
- spmT (Sphingomyelinase): located in, ISS
- PPE51 (Transporter PPE51): located in, ISS

cell septum (cellular component, GO:0030428)
- mmpL3 (Trehalose monomycolate exporter MmpL3): located in, ISS

cell surface (cellular component, GO:0009986)
- PPE32 (PPE family protein PPE32): located in, ISS
- PPE68 (PPE family immunomodulator PPE68): located in, ISS
- lprI (Lipoprotein LprI): located in, ISS
- lppX (Putative phthiocerol dimycocerosate transporter LppX): located in, ISS
- PE_PGRS33: located in, ISS
- pecA (PE cleavage protein A): located in, ISS
- PPE44 (PPE family protein PPE44): located in, ISS
- PE15: located in, ISS
- cut2 (Probable carboxylesterase Culp2): located in, ISS
- PE_PGRS3: located in, ISS
- desA1 (Putative acyl-[acyl-carrier-protein] desaturase DesA1): located in, ISS
- PPE17 (PPE family protein PPE17): located in, ISS
- MT2134 (F420H(2)-dependent biliverdin reductase): located in, ISS
- groEL2 (Chaperonin GroEL 2): located in, ISS
- glcB (Malate synthase G): located in, IDA PMID:16677310
- PE35 (PE family immunomodulator PE35): located in, ISS

cell tip (cellular component, GO:0051286)
- mmpL3: located in, ISS

cytoplasm (cellular component, GO:0005737)
- MT2649 (2-dehydropantoate 2-reductase): located in, ISS
- devR (DNA-binding transcriptional activator DevR/DosR): located in, ISS
- cgoX (Coproporphyrinogen III oxidase): located in, ISS
- eccCb1 (ESX-1 secretion system protein EccCb1): located in, ISS
- pdtaS (Sensor histidine kinase PdtaS): located in, ISS
- tlyA (16S/23S rRNA (cytidine-2'-O)-methyltransferase TlyA): located in, ISS
- glnA2 (Glutamine synthetase): located in, ISS
- nadB (L-aspartate oxidase): located in, ISS
- espG2 (ESX-2 secretion-associated protein EspG2): located in, ISS
- eccA3 (ESX-3 secretion system protein EccA3): located in, ISS
- cyp128 (Beta-dihydromenaquinone-9 omega-hydroxylase): located in, ISS
- glyQS (Glycine--tRNA ligase): located in, TAS PMID:7961834
- MT1396 (HTH-type transcriptional repressor MT1396): located in, ISS
- pdtaR (Transcriptional regulatory protein PdtaR): located in, ISS
- pknI (Serine/threonine-protein kinase PknI): located in, ISS
- espG3 (ESX-3 secretion-associated protein EspG3): located in, ISS
- MT0975 (Intracellular chorismate mutase): located in, ISS
- icc: located in, ISS
- ahpC (Alkyl hydroperoxide reductase C): located in, ISS
- kasB (3-oxoacyl-[acyl-carrier-protein] synthase 2): located in, ISS
- espK (ESX-1 secretion-associated protein EspK): located in, ISS
- eccA5 (ESX-5 secretion system protein EccA5): located in, ISS
- phoU2 (Phosphate-specific transport system accessory protein PhoU homolog 2): located in, ISS
- dosT (Oxygen sensor histidine kinase response regulator DosT): located in, ISS
- fadD10 (Medium/long-chain-fatty-acid--[acyl-carrier-protein] ligase FadD10): located in, ISS
- MT3506 ((2E,6E)-farnesyl diphosphate synthase): located in, ISS
- eccA1 (ESX-1 secretion system protein EccA1): located in, ISS
- dnaN (Beta sliding clamp): located in, ISS
- pspA (PspA protein): located in, ISS
- dao (D-amino-acid oxidase): located in, ISS
- whiB3 (Redox- and pH-responsive transcriptional regulator WhiB3): located in, ISS
- glnA1 (Glutamine synthetase): located in, ISS
- phoU1 (Phosphate-specific transport system accessory protein PhoU homolog 1): located in, ISS
- hemW (Heme chaperone HemW): located in, ISS
- htm (2-heptyl-1-hydroxyquinolin-4(1H)-one methyltransferase): located in, ISS
- devS (Oxygen sensor histidine kinase response regulator DevS/DosS): located in, ISS
- kasA (3-oxoacyl-[acyl-carrier-protein] synthase 1): located in, ISS

cytosol (cellular component, GO:0005829)
- aroE (Shikimate 5-dehydrogenase): located in, TAS
- trx-2 (Thioredoxin): located in, TAS
- glyQS: located in, IDA; located in, TAS
- MT2748 (peptide-methionine (R)-S-oxide reductase): located in, TAS

extracellular exosome (cellular component, GO:0070062)
- glyQS: located in, EXP PMID:19837982; located in, EXP PMID:20458337; located in, EXP PMID:22030351

extracellular region (cellular component, GO:0005576)
- MT3769 (Protease): located in, HDA PMID:17443846
- MT3808 (PknH-like extracellular domain-containing protein): located in, HDA PMID:17443846
- MT0298 (PE domain-containing protein): located in, HDA PMID:17443846
- MT3602 (Virulence factor mce family protein): located in, HDA PMID:21148733
- MT0251 (beta-N-acetylhexosaminidase): located in, HDA PMID:17443846
- eis (N-acetyltransferase Eis): located in, ISS
- MT2836 (Oxidoreductase, short-chain dehydrogenase/reductase family): located in, HDA PMID:17443846
- espC (ESX-1 secretion-associated protein EspC): located in, ISS
- MT3086 (Glucose/Sorbosone dehydrogenase domain-containing protein): located in, HDA PMID:17443846
- lppX: located in, ISS
- esxB (ESAT-6-like protein EsxB): located in, ISS
- MT2794 (Transmembrane alanine and glycine rich protein): located in, HDA PMID:21148733
- MT3601 (Virulence factor mce family protein): located in, HDA PMID:21148733
- MT0162 (Tyrosine specific protein phosphatases domain-containing protein): located in, IDA PMID:10986245
- espB (ESX-1 secretion-associated protein EspB): located in, ISS
- esxC (ESAT-6-like protein EsxC): located in, ISS
- esxQ (ESAT-6-like protein EsxQ): located in, ISS
- esxF (ESAT-6-like protein EsxF): located in, ISS
- esxW (ESAT-6-like protein EsxW): located in, ISS
- MT0703 (PaaX domain-containing protein, C-domain protein): located in, HDA PMID:17443846
- mpt83 (Cell surface glycolipoprotein MPT83): located in, ISS
- esxT (ESAT-6-like protein EsxT): located in, ISS
- PPE2 (PPE family protein PPE2): located in, ISS
- pecA: located in, ISS
- espD (ESX-1 secretion-associated protein EspD): located in, ISS
- PPE10 (PPE family protein PPE10): located in, ISS
- esxJ (ESAT-6-like protein EsxJ): located in, ISS
- MT3598 (Mce/MlaD domain-containing protein): located in, HDA PMID:21148733
- MT3437.1 (Uncharacterized protein): located in, HDA PMID:17443846
- espJ (ESX-1 secretion-associated protein EspJ): located in, ISS
- MT0798 (Acyl-CoA:diacylglycerol acyltransferase): located in, HDA PMID:17443846
- MT0066.1 (Secreted protein): located in, HDA PMID:17443846
- MT0278 (Fe/B12 periplasmic-binding domain-containing protein): located in, HDA PMID:17443846; located in, HDA PMID:21148733
- MT3096 (PknH-like extracellular domain-containing protein): located in, HDA PMID:17443846
- cfp32 (Putative glyoxylase CFP32): located in, ISS
- MT2601 (Rv2525c-like glycoside hydrolase-like domain-containing protein): located in, IDA PMID:16952959
- esxA (6 kDa early secretory antigenic target): located in, ISS
- esxR (ESAT-6-like protein EsxR): located in, ISS
- MT3599 (Mce/MlaD domain-containing protein): located in, HDA PMID:17443846
- espA (ESX-1 secretion-associated protein EspA): located in, ISS
- esxP (ESAT-6-like protein EsxP): located in, ISS
- MT3118 (DUF4333 domain-containing protein): located in, HDA PMID:17443846
- MT0708 (Transmembrane protein): located in, HDA PMID:17443846
- blaC (Beta-lactamase): located in, ISS
- MT2041 (Cellulose/chitin binding protein MT2041): located in, ISS
- esxH (ESAT-6-like protein EsxH): located in, ISS
- MT3532.1 (Histone acetyltransferase): located in, ISS
- MT2897 (Enoyl-CoA hydratase/isomerase family protein): located in, HDA PMID:17443846
- esxL (ESAT-6-like protein EsxL): located in, ISS
- lprG (Lipoarabinomannan carrier protein LprG): located in, ISS
- MT3121 (DUF3298 domain-containing protein): located in, HDA PMID:17443846; located in, HDA PMID:21148733
- MT0213 (Haemophore haem-binding domain-containing protein): located in, HDA PMID:17443846
- PE15: located in, ISS
- PPE20 (Uncharacterized PPE family protein PPE20): located in, ISS
- MT0819 (Type 1 encapsulin shell protein): located in, IDA PMID:9596740
- MT3677 (Secreted protein): located in, HDA PMID:17443846
- cut2: located in, ISS
- MT3791 (DUF7847 domain-containing protein): located in, HDA PMID:21148733
- MT2290 (Histidinol-phosphate aminotransferase MT2290): located in, ISS
- PE_PGRS3: located in, ISS
- MT0173 (Coenzyme Q-binding protein COQ10 START domain-containing protein): located in, HDA PMID:17443846
- esxI (ESAT-6-like protein EsxI): located in, ISS
- MT0858 (Uncharacterized protein): located in, HDA PMID:21148733
- PPE15 (PPE family protein PPE15): located in, ISS
- ansA (L-asparaginase): located in, ISS
- MT2134: located in, ISS
- choD (Cholesterol oxidase): located in, ISS
- MT1933 (Secreted chorismate mutase): located in, ISS
- MT3595 (Secreted protein): located in, HDA PMID:17443846
- MT3580 (Alpha-ketoglutarate permease): located in, HDA PMID:21148733
- esxN (ESAT-6-like protein EsxN): located in, ISS
- esxV (ESAT-6-like protein EsxV): located in, ISS
- fabG-1 (Ketoreductase domain-containing protein): located in, HDA PMID:17443846
- esxE (ESAT-6-like protein EsxE): located in, ISS
- esxK (ESAT-6-like protein EsxK): located in, ISS
- MT1547 (Dodecin family protein): located in, HDA PMID:17443846
- esxU (ESAT-6-like protein EsxU): located in, ISS
- esxO (ESAT-6-like protein EsxO): located in, ISS
- MT2420 (ESAT-6-like protein): located in, HDA PMID:17443846
- MT2037 (Carboxylesterase Culp1): located in, ISS
- PPE19 (PPE family protein PPE19): located in, ISS
- MT0865 (Dehydrogenase E1 component domain-containing protein): located in, HDA PMID:17443846
- PE35: located in, ISS
- MT2506 (PE domain-containing protein): located in, HDA PMID:17443846
- PPE63 (Esterase PPE63): located in, ISS

extracellular vesicle (cellular component, GO:1903561)
- glyQS: located in, EXP PMID:16212402; located in, EXP PMID:16342139; located in, EXP PMID:18563738

host cell cytoplasm (cellular component, GO:0030430)
- PPE2: located in, ISS
- MT3532.1: located in, ISS

host cell membrane (cellular component, GO:0033644)
- esxA: located in, ISS

host cell mitochondrion (cellular component, GO:0033650)
- PPE15: located in, ISS

host cell nucleus (cellular component, GO:0042025)
- PPE2: located in, ISS
- MT3532.1: located in, ISS

host cell plasma membrane (cellular component, GO:0020002)
- tlyA: located in, ISS

host extracellular region (cellular component, GO:0043655)
- eis: located in, ISS

membrane (cellular component, GO:0016020)
- pimC (GDP-mannose-dependent alpha-(1-6)-phosphatidylinositol dimannoside mannosyltransferase): located in, IDA PMID:11964144

microvesicle (cellular component, GO:1990742)
- glyQS: located in, IEP PMID:19011622; located in, IEP PMID:19389847; located in, EXP PMID:22148876

peptidoglycan-based cell wall (cellular component, GO:0009274)
- MT2780 (Transmembrane alanine and leucine rich protein): located in, IDA PMID:18096644
- dao: located in, ISS

periplasmic space (cellular component, GO:0042597)
- oppA (Oligopeptide-binding protein OppA): located in, ISS
- dprE1 (Decaprenylphosphoryl-beta-D-ribose oxidase): located in, ISS
- ggt-1 (Glutathione hydrolase proenzyme): located in, TAS
- blaC: located in, ISS
- lpqY: located in, ISS
- dprE2 (Decaprenylphosphoryl-2-keto-beta-D-erythro-pentose reductase): located in, ISS

plasma membrane (cellular component, GO:0005886)
- MT3794 (Magnesium chelatase, putative): located in, HDA PMID:14532352
- oppB (Oligopeptide transport system permease protein OppB): located in, ISS
- pon1 (Penicillin-binding protein A2): located in, HDA PMID:14532352
- oppC (Oligopeptide transport system permease protein OppC): located in, ISS
- MT3586 (DUF2510 domain-containing protein): located in, HDA PMID:15952732
- MT3897 (Arabinogalactan biosynthesis recruiting protein MT3897): located in, ISS
- pimE (Polyprenol-phosphate-mannose-dependent alpha-(1-2)-phosphatidylinositol pentamannoside mannosyltransferase): located in, ISS
- MT1534 (DoxX family protein): located in, HDA PMID:15952732
- MT2836: located in, HDA PMID:14532352
- PPE68: located in, ISS
- bacA (Hydrophilic compounds import ATP-binding/permease protein BacA): located in, ISS
- ctpA (Copper-exporting P-type ATPase): located in, ISS
- pmt (Polyprenol-phosphate-mannose--protein mannosyltransferase): located in, ISS
- MT3086: located in, HDA PMID:14532352
- frdA (Fumarate reductase flavoprotein subunit): located in, ISS
- eccD3 (ESX-3 secretion system protein EccD3): located in, ISS
- rodA (Peptidoglycan glycosyltransferase RodA): located in, ISS
- eccE3 (ESX-3 secretion system protein EccE3): located in, ISS
- MT2794: located in, HDA PMID:15952732
- MT2556 (Phospholipid/glycerol acyltransferase domain-containing protein): located in, HDA PMID:14532352
- mas-2 (Mycocerosic acid synthase): located in, HDA PMID:14532352
- MT1445 (Lysoplasmalogenase): located in, ISS
- MT1299 (F420H(2)-dependent quinone reductase MT1299): located in, ISS
- pepN (Aminopeptidase N): located in, HDA PMID:14532352
- irtB (Mycobactin import ATP-binding/permease protein IrtB): located in, ISS
- ddn (Deazaflavin-dependent nitroreductase): located in, ISS
- eccB3 (ESX-3 secretion system ATPase EccB3): located in, ISS
- mmpL7 (Phthiocerol dimycocerosate exporter MmpL7): located in, ISS
- pstP (Serine/threonine protein phosphatase PstP): located in, ISS
- eccE5 (ESX-5 secretion system protein EccE5): located in, ISS
- MT2787 (PAC2 family protein): located in, HDA PMID:14532352
- MT3587 (LppP/LprE family lipoprotein): located in, HDA PMID:15952732
- MT3327 (NADPH oxidoreductase): located in, ISS
- MT2928 (Glutamine synthetase, putative): located in, HDA PMID:14532352
- MT3160 (HpcH/HpaI aldolase/citrate lyase domain-containing protein): located in, HDA PMID:14532352
- mmpL5 (Siderophore exporter MmpL5): located in, ISS
- MT2598 (Peptidase M20 dimerisation domain-containing protein): located in, HDA PMID:14532352
- mmpL4 (Siderophore exporter MmpL4): located in, ISS
- oppD (Oligopeptide transport ATP-binding protein OppD): located in, ISS
- mmpS4 (Siderophore export accessory protein MmpS4): located in, ISS
- ctpC (Manganese-exporting P-type ATPase): located in, ISS
- MT3913 (Decaprenyl-phosphate phosphoribosyltransferase): located in, ISS
- mrr (Mrr restriction system protein): located in, HDA PMID:14532352
- MT2864 (Calcineurin-like phosphoesterase domain-containing protein): located in, HDA PMID:14532352
- eccE1 (ESX-1 secretion system protein EccE1): located in, ISS
- MT3597 (Mammalian cell entry protein): located in, HDA PMID:15952732
- tap (Multidrug efflux pump Tap): located in, ISS
- MT2596 (DUF3618 domain-containing protein): located in, HDA PMID:15952732
- pknI: located in, ISS
- MT3118: located in, HDA PMID:14532352
- MT2041: located in, ISS
- mmpS5 (Siderophore export accessory protein MmpS5): located in, ISS
- pimA (Phosphatidyl-myo-inositol mannosyltransferase): located in, ISS
- MT2777.1 (RidA family protein): located in, HDA PMID:14532352
- mmpL3: located in, ISS
- MT2897: located in, HDA PMID:14532352
- MT3542.1 (DUF2510 domain-containing protein): located in, HDA PMID:14532352
- MT0755 (N-acetyltransferase domain-containing protein): located in, HDA PMID:14532352
- MT2821 (S-adenosyl-L-methionine-dependent methyltransferase): located in, HDA PMID:14532352
- icc: located in, ISS
- MT3719 (AB hydrolase-1 domain-containing protein): located in, HDA PMID:14532352
- MT3143 (Ketoreductase domain-containing protein): located in, HDA PMID:14532352
- MT0819: located in, HDA PMID:14532352
- MT1609 (F420H(2)-dependent quinone reductase MT1609): located in, ISS
- eccB5 (ESX-5 secretion system ATPase EccB5): located in, ISS
- MT3725 (Lipoprotein, putative): located in, HDA PMID:14532352
- frdB (Fumarate reductase iron-sulfur subunit): located in, ISS
- MT3821 (Polyketide cyclase): located in, HDA PMID:14532352
- mmpL11 (Heme uptake protein MmpL11): located in, ISS
- irtA (Mycobactin import ATP-binding/permease protein IrtA): located in, ISS
- mmpL8 (Sulfolipid-1 exporter MmpL8): located in, ISS
- eccC5 (ESX-5 secretion system protein EccC5): located in, ISS
- eccD1 (ESX-1 secretion system protein EccD1): located in, ISS
- MT3785 (Calcineurin-like phosphoesterase domain-containing protein): located in, HDA PMID:14532352
- pcnB (HD/PDEase domain-containing protein): located in, HDA PMID:14532352
- MT3176 (PNPLA domain-containing protein): located in, HDA PMID:14532352
- mmpL10 (Acyltrehalose exporter MmpL10): located in, ISS
- tesB-2 (Acyl-CoA thioesterase II): located in, HDA PMID:14532352
- MT0632 (Uncharacterized protein): located in, HDA PMID:14532352
- MT3782 (ArsA/GET3 Anion-transporting ATPase-like domain-containing protein): located in, HDA PMID:14532352
- MT1311 (Drug eflux ATP-binding/permease protein MT1311): located in, ISS
- MT3907 (Polyketide synthase): located in, HDA PMID:14532352
- MT3543 (Alpha/beta hydrolase): located in, HDA PMID:14532352
- fadD13 (Long-chain-fatty-acid--CoA ligase FadD13): located in, ISS
- pgsA1 (Phosphatidylinositol phosphate synthase): located in, ISS
- MT0893 (CSD domain-containing protein): located in, HDA PMID:14532352
- MT1310 (Drug eflux ATP-binding/permease protein MT1310): located in, ISS
- arfC (Uncharacterized membrane protein ArfC): located in, ISS
- eccD5 (ESX-5 secretion system protein EccD5): located in, ISS
- eccCa1 (ESX-1 secretion system protein EccCa1): located in, ISS
- fabG-1: located in, HDA PMID:14532352
- eccB1 (ESX-1 secretion system ATPase EccB1): located in, ISS
- MT3629 (Methyltransferase): located in, HDA PMID:14532352
- MT0226 (Acyl dehydratase): located in, HDA PMID:14532352
- desA3 (NADPH-dependent stearoyl-CoA 9-desaturase): located in, ISS
- MT2584 (Oxidoreductase, short-chain dehydrogenase/reductase family): located in, HDA PMID:14532352
- eccC3 (ESX-3 secretion system protein EccC3): located in, ISS
- patA (Phosphatidylinositol mannoside acyltransferase): located in, ISS
- fhaB (FHA domain-containing protein FhaB): located in, ISS
- MT3123 (Methyltransferase type 11 domain-containing protein): located in, HDA PMID:14532352
- ethA (FAD-containing monooxygenase EthA): located in, ISS
- pbpA (Peptidoglycan D,D-transpeptidase PbpA): located in, ISS
- MT0201 (Chloramphenicol efflux pump MT0201): located in, ISS
- aftA (Galactan 5-O-arabinofuranosyltransferase): located in, ISS
- cya (Adenylate cyclase): located in, ISS
- MT0714 (SHOCT domain-containing protein): located in, HDA PMID:14532352; located in, HDA PMID:15952732
- glfT1 (Galactofuranosyltransferase GlfT1): located in, ISS
- mpg1 (Mannose-1-phosphate guanyltransferase): located in, HDA PMID:14532352
- PPE63: located in, ISS
- MT0643 (Uncharacterized protein): located in, HDA PMID:14532352

polyketide synthase complex (cellular component, GO:0034081)
- ppsD (Phenolphthiocerol/phthiocerol polyketide synthase subunit C): part of, ISS
- ppsA (Phenolphthiocerol/phthiocerol polyketide synthase subunit A): part of, ISS
- MT3907: part of, IDA PMID:19436070
- ppsB (Phenolphthiocerol/phthiocerol polyketide synthase subunit B): part of, ISS

proteasome-activating nucleotidase complex (cellular component, GO:0022623)
- mpa (Proteasome-associated ATPase): part of, IDA PMID:19836337

(2E)-enoyl-CoA hydratase activity (molecular function, GO:0080023)
- htdZ (3-hydroxyacyl-thioester dehydratase Z): enables, ISS

(2E,6E)-farnesyl diphosphate synthase activity (molecular function, GO:0004337)
- MT3506: enables, ISS

(3R)-hydroxyacyl-[acyl-carrier-protein] dehydratase activity (molecular function, GO:0019171)
- MT0665 (MaoC-like domain-containing protein): enables, IDA PMID:17804795
- MT0255 (MaoC-like domain-containing protein): enables, IMP PMID:19136596

(R)-2-hydroxyglutarate (NAD+) dehydrogenase activity (molecular function, GO:0120568)
- serA (D-3-phosphoglycerate dehydrogenase): enables, ISS

15-cis-phytoene synthase activity (molecular function, GO:0046905)
- crtB (Phytoene synthase): enables, ISS

2 iron, 2 sulfur cluster binding (molecular function, GO:0051537)
- MT1162 (2-methylcitrate dehydratase): enables, ISS

2',3'-cyclic-nucleotide 2'-phosphodiesterase activity (molecular function, GO:0008663)
- icc: enables, ISS

2-amino-4-hydroxy-6-hydroxymethyldihydropteridine diphosphokinase activity (molecular function, GO:0003848)
- folK (2-amino-4-hydroxy-6-hydroxymethyldihydropteridine pyrophosphokinase): enables, ISS

2-dehydropantoate 2-reductase activity (molecular function, GO:0008677)
- MT2649: enables, ISS

2-methylcitrate dehydratase activity (molecular function, GO:0047547)
- MT1162: enables, ISS

2-methylcitrate synthase activity (molecular function, GO:0050440)
- gltA-3 (Citrate synthase): enables, IMP PMID:16689789; enables, ISS

3',5'-cyclic-AMP phosphodiesterase activity (molecular function, GO:0004115)
- icc: enables, ISS

3',5'-cyclic-GMP phosphodiesterase activity (molecular function, GO:0047555)
- icc: enables, ISS

3',5'-cyclic-nucleotide phosphodiesterase activity (molecular function, GO:0004114)
- icc: enables, ISS

3'-5' DNA helicase activity (molecular function, GO:0043138)
- recG (ATP-dependent DNA helicase RecG): enables, ISS

3-beta-hydroxy-Delta5-steroid dehydrogenase (NAD+) activity (molecular function, GO:0003854)
- MT1137 (3 beta-hydroxysteroid dehydrogenase/Delta 5-->4-isomerase): enables, ISS

3-hydroxy-9,10-secoandrosta-1,3,5(10)-triene-9,17-dione monooxygenase activity (molecular function, GO:0036383)
- hsaA (Flavin-dependent monooxygenase, oxygenase subunit HsaA): enables, ISS

3-hydroxybutyryl-CoA dehydrogenase activity (molecular function, GO:0008691)
- fadB2 (3-hydroxybutyryl-CoA dehydrogenase): enables, ISS

3-ketosteroid 9-alpha-monooxygenase activity (molecular function, GO:0036200)
- hmp (3-ketosteroid-9-alpha-monooxygenase, ferredoxin reductase component): enables, ISS

3-oxoacyl-[acyl-carrier-protein] reductase (NADPH) activity (molecular function, GO:0004316)
- mabA (3-oxoacyl-[acyl-carrier-protein] reductase MabA): enables, ISS
- fabG-1: enables, IDA PMID:19685079

3-oxosteroid 1-dehydrogenase activity (molecular function, GO:0047571)
- kstD (3-oxosteroid 1-dehydrogenase): enables, ISS; enables, IDA PMID:16000729

4 iron, 4 sulfur cluster binding (molecular function, GO:0051539)
- hemW: enables, ISS

4-alpha-D-(1->4)-alpha-D-glucanotrehalose trehalohydrolase activity (molecular function, GO:0033942)
- treZ (Malto-oligosyltrehalose trehalohydrolase): enables, ISS

5'-3' DNA helicase activity (molecular function, GO:0043139)
- dinG (ATP-dependent helicase DinG): enables, ISS
- dnaB (Replicative DNA helicase DnaB): enables, ISS

6-phosphofructokinase activity (molecular function, GO:0003872)
- pfkB (ATP-dependent 6-phosphofructokinase isozyme 2): enables, ISS

8-oxo-7,8-dihydroguanosine triphosphate pyrophosphatase activity (molecular function, GO:0008413)
- mutT1 (8-oxo-(d)GTP phosphatase): enables, ISS

ABC-type carbohydrate transporter activity (molecular function, GO:0043211)
- sugC: enables, ISS

ADP binding (molecular function, GO:0043531)
- MT0233 (Aldehyde dehydrogenase domain-containing protein): enables, IDA PMID:19911309
- folC (Dihydrofolate synthase/folylpolyglutamate synthase): enables, IDA PMID:18566510

AMP binding (molecular function, GO:0016208)
- MT0233: enables, IDA PMID:19911309

ATP binding (molecular function, GO:0005524)
- MT0233: enables, IDA PMID:19911309
- sugC: enables, ISS

ATP hydrolysis activity (molecular function, GO:0016887)
- dinG: enables, ISS
- recG: enables, ISS
- dnaB: enables, ISS
- sugC: enables, ISS

ATP-dependent diacylglycerol kinase activity (molecular function, GO:0004143)
- dagK (Diacylglycerol kinase): enables, EXP PMID:16689792

CDP-diacylglycerol-glycerol-3-phosphate 3-phosphatidyltransferase activity (molecular function, GO:0008444)
- pgsA-2 (Probable phosphatidylglycerophosphate synthase): enables, ISS

D-amino-acid oxidase activity (molecular function, GO:0003884)
- dao: enables, ISS

D-glucose transmembrane transporter activity (molecular function, GO:0055056)
- PPE51: enables, ISS

D-glycero-beta-D-manno-heptose 1,7-bisphosphate 7-phosphatase activity (molecular function, GO:0034200)
- gmhB (D-glycero-alpha-D-manno-heptose-1,7-bisphosphate 7-phosphatase): enables, ISS

DNA binding (molecular function, GO:0003677)
- lrp (HTH asnC-type domain-containing protein): enables, IDA PMID:18042675
- ramB (HTH-type transcriptional regulator RamB): enables, ISS

DNA topoisomerase type II (double strand cut, ATP-hydrolyzing) inhibitor activity (molecular function, GO:0008657)
- MT3469 (Pentapeptide repeat family protein): enables, IDA PMID:15933203; enables, IDA PMID:19060136

DNA-directed RNA polymerase activity (molecular function, GO:0003899)
- dnaG (DNA primase): enables, IDA PMID:23267008

FAD binding (molecular function, GO:0071949)
- MT0233: enables, IDA PMID:19911309
- dao: enables, ISS

GDP-Man:Man(3)GlcNAc(2)-PP-Dol alpha-1,2-mannosyltransferase activity (molecular function, GO:0004377)
- pimA: enables, ISS

L-alanine:2-oxoglutarate transaminase activity (molecular function, GO:0004021)
- aspC (Alanine aminotransferase): enables, ISS

L-aspartate oxidase activity (molecular function, GO:0008734)
- nadB: enables, ISS

L-histidine N(alpha)-methyltransferase activity (molecular function, GO:0052706)
- egtD (Histidine N-alpha-methyltransferase): enables, ISS

L-histidinol-phosphate:2-oxoglutarate transaminase activity (molecular function, GO:0004400)
- MT2290: enables, ISS

L-lysine:2-oxoglutarate 6-transaminase activity (molecular function, GO:0045484)
- lat (L-lysine-epsilon aminotransferase): enables, ISS

N-acetylmuramoyl-L-alanine amidase activity (molecular function, GO:0008745)
- MT4034 (MurNAc-LAA domain-containing protein): enables, IDA PMID:15680239

NAD binding (molecular function, GO:0051287)
- MT0233: enables, IDA PMID:19911309
- gap (Glyceraldehyde-3-phosphate dehydrogenase): enables, ISS

NAD+ binding (molecular function, GO:0070403)
- hom (Homoserine dehydrogenase): enables, ISS

NADH binding (molecular function, GO:0070404)
- MT0233: enables, IDA PMID:19911309

NADPH binding (molecular function, GO:0070402)
- cyp124 (Methyl-branched lipid omega-hydroxylase): enables, ISS

P-type calcium transporter activity (molecular function, GO:0005388)
- ctpE (Calcium-transporting ATPase CtpE): enables, ISS

P-type manganese transporter activity (molecular function, GO:0140613)
- ctpC: enables, ISS

P-type monovalent copper transporter activity (molecular function, GO:0140581)
- ctpA: enables, ISS

RNA ligase (GTP) activity (molecular function, GO:0170057)
- rtcB (RNA-splicing ligase RtcB): enables, ISS

S-methyl-5-thioadenosine phosphorylase activity (molecular function, GO:0017061)
- pgeF (Peptidoglycan editing factor PgeF): enables, ISS

UDP-N-acetylmuramate-L-alanine ligase activity (molecular function, GO:0008763)
- murT (Lipid II isoglutaminyl synthase (glutamine-hydrolyzing) subunit MurT): NOT enables, IDA PMID:11073931

acetaldehyde dehydrogenase (acetylating, NAD+) activity (molecular function, GO:0008774)
- hsaG (Propanal dehydrogenase (CoA-propanoylating)): enables, ISS

acetyl-CoA C-acetyltransferase activity (molecular function, GO:0003985)
- MT3650 (Thiolase): enables, IDA PMID:19822665

acyl carrier activity (molecular function, GO:0000036)
- acp-1 (Carrier domain-containing protein): NOT enables, IDA PMID:16487939

acyltransferase activity, transferring groups other than amino-acyl groups (molecular function, GO:0016747)
- mas-2: enables, IDA PMID:15749014
- MT3650: enables, IDA PMID:19822655
- MT3907: enables, IDA PMID:19436070

adenosine deaminase activity (molecular function, GO:0004000)
- pgeF: enables, ISS

adenosine kinase activity (molecular function, GO:0004001)
- adoK (Adenosine kinase): enables, ISS

adenosylhomocysteine nucleosidase activity (molecular function, GO:0008782)
- mtnN (5'-methylthioadenosine/S-adenosylhomocysteine nucleosidase): enables, ISS

adenylate cyclase activity (molecular function, GO:0004016)
- MT3748 (Adenylate cyclase, putative): enables, IDA PMID:15182360
- cya: enables, ISS

alkenylglycerophosphocholine hydrolase activity (molecular function, GO:0047408)
- MT1445: enables, ISS

alpha,alpha-trehalose-phosphate synthase (GDP-forming) activity (molecular function, GO:0047260)
- otsA (Trehalose-6-phosphate synthase): enables, ISS

alpha,alpha-trehalose-phosphate synthase (UDP-forming) activity (molecular function, GO:0003825)
- otsA: enables, ISS

alpha-amylase activity (molecular function, GO:0004556)
- treS (Trehalose synthase/amylase TreS): enables, ISS

amino acid binding (molecular function, GO:0016597)
- lrp: enables, IDA PMID:19651141

androstan-3-alpha,17-beta-diol dehydrogenase (NAD+) activity (molecular function, GO:0047044)
- fabG3 (3-alpha-(or 20-beta)-hydroxysteroid dehydrogenase): enables, ISS

arylamine N-acetyltransferase activity (molecular function, GO:0004060)
- nat (Arylamine N-acetyltransferase): enables, ISS

asparaginase activity (molecular function, GO:0004067)
- ansA: enables, ISS

beta-lactamase activity (molecular function, GO:0008800)
- MT3778 (Metallo-beta-lactamase domain-containing protein): enables, IDA PMID:18217931
- blaC: enables, ISS

beta-phosphoglucomutase activity (molecular function, GO:0008801)
- MT3508 (Beta-phosphoglucomutase): enables, ISS
